Relations of Homo sapiens EFTUD2 in curated interaction databases, through Pathway Commons (part 1 of 2)

EFTUD2 interacts with AAR2 (IntAct/BioGRID) [PMID 26186194, 28514442, 28515276, 28561026, 33961781, 35271311]; AARSD1 (BioGRID) [PMID 22863883]; ABCD3 (BioGRID) [PMID 28515276]; ABCF1 (BioGRID) [PMID 28515276]; ABCF2 (BioGRID) [PMID 28515276]; ABCF3 (BioGRID) [PMID 28515276]; ACACA (BioGRID) [PMID 28515276]; ACADVL (BioGRID) [PMID 28515276]; ACBD3 (BioGRID) [PMID 22863883, 28515276]; ACE2 (BioGRID) [PMID 36057605]; ACLY (BioGRID) [PMID 28515276]; ACOT9 (BioGRID) [PMID 28515276]; ACTA1 (BioGRID) [PMID 28515276]; ACTB (BioGRID) [PMID 28515276]; ACTG1 (BioGRID) [PMID 28515276]; ACTL8 (BioGRID) [PMID 28515276]; ACTR5 (BioGRID) [PMID 28515276]; ADARB1 (BioGRID) [PMID 32433965]; ADI1 (BioGRID) [PMID 28515276]; ADSL (BioGRID) [PMID 28515276]; AFG2A (BioGRID) [PMID 28515276]; AFG2B (BioGRID) [PMID 28515276]; AFG3L2 (BioGRID) [PMID 28515276]; AGK (BioGRID) [PMID 28712724]; AGR2 (BioGRID) [PMID 30575818].
EFTUD2 interacts with AHCY (BioGRID) [PMID 28515276]; AHCYL2 (BioGRID) [PMID 28515276]; AHNAK (BioGRID) [PMID 28515276]; AHNAK2 (BioGRID) [PMID 28515276]; AHSA1 (BioGRID) [PMID 26693507]; AIFM1 (BioGRID) [PMID 28515276]; AIMP1 (BioGRID) [PMID 28515276]; AIMP2 (BioGRID) [PMID 28515276]; AIRE (BioGRID) [PMID 20085707]; AK2 (BioGRID) [PMID 28515276]; AKAP13 (BioGRID) [PMID 28515276]; AKTIP (BioGRID) [PMID 27512140]; ALDH18A1 (BioGRID) [PMID 28515276]; ALDOA (BioGRID) [PMID 28515276]; ALYREF (BioGRID) [PMID 15998806, 28515276]; AMPD2 (BioGRID) [PMID 28515276]; ANKHD1 (BioGRID) [PMID 28515276]; ANKRD55 (BioGRID) [PMID 31620119]; ANKZF1 (BioGRID) [PMID 28515276]; ANLN (BioGRID) [PMID 31586073]; ANP32A (BioGRID) [PMID 28515276]; ANP32B (BioGRID) [PMID 28515276]; ANP32E (BioGRID) [PMID 28515276]; ANXA1 (BioGRID) [PMID 28515276]; ANXA2 (BioGRID) [PMID 28515276].
EFTUD2 interacts with AP1B1 (BioGRID) [PMID 28515276]; AP1G1 (BioGRID) [PMID 28515276]; AP1M1 (BioGRID) [PMID 28515276]; AP2A1 (BioGRID) [PMID 28515276]; AP2A2 (BioGRID) [PMID 28515276]; AP2B1 (BioGRID) [PMID 28515276]; AP2M1 (BioGRID) [PMID 28515276]; AP3B1 (BioGRID) [PMID 28515276]; AP3D1 (BioGRID) [PMID 28515276]; AP3M1 (BioGRID) [PMID 28515276]; AP3S1 (BioGRID) [PMID 28515276]; APEX1 (BioGRID) [PMID 28515276]; AQR (IntAct/BioGRID) [PMID 28502770, 33961781]; AR (BioGRID) [PMID 32814769, 35785414]; ARCN1 (BioGRID) [PMID 28515276]; ARHGAP24 (BioGRID) [PMID 36168627]; ARHGAP35 (BioGRID) [PMID 28515276]; ARHGEF1 (BioGRID) [PMID 28515276]; ARHGEF2 (BioGRID) [PMID 28515276]; ARHGEF7 (BioGRID) [PMID 28515276]; ARL6IP4 (BioGRID) [PMID 28515276]; ARMC7 (IntAct) [PMID 33509932]; ARPC3 (BioGRID/HPRD) [PMID 16169070, 28515276]; ARPC4 (BioGRID) [PMID 28515276]; ARRB1 (BioGRID) [PMID 28515276].
EFTUD2 interacts with ARRB2 (IntAct/BioGRID) [PMID 17620599, 28515276]; ASB1 (BioGRID) [PMID 24337577]; ASPH (BioGRID) [PMID 28515276]; ASPSCR1 (BioGRID) [PMID 33961781]; ASXL1 (BioGRID) [PMID 32683582]; ASXL2 (BioGRID) [PMID 36180891]; ATAD3A (BioGRID) [PMID 28515276]; ATF1 (BioGRID) [PMID 28515276, 29884807, 35271311]; ATP1A1 (BioGRID) [PMID 28515276]; ATP5F1A (BioGRID) [PMID 28515276]; ATP5F1B (BioGRID) [PMID 28515276]; ATP5F1C (BioGRID) [PMID 28515276]; ATP5MF-PTCD1 (BioGRID) [PMID 28515276]; ATP5PB (BioGRID) [PMID 28515276]; ATP5PD (BioGRID) [PMID 28515276]; ATP5PO (BioGRID) [PMID 28515276]; ATXN3 (BioGRID) [PMID 30455355]; AURKA (BioGRID) [PMID 28515276]; BAG2 (BioGRID) [PMID 28515276]; BAG3 (BioGRID) [PMID 28515276]; BAG5 (BioGRID) [PMID 32850835]; BAIAP2L1 (BioGRID) [PMID 28515276]; BAP1 (BioGRID) [PMID 34591877, 35446349]; BASP1 (BioGRID) [PMID 22939629, 28515276]; BCAS2 (IntAct/BioGRID) [PMID 22939629, 28502770, 28515276, 33961781].
EFTUD2 interacts with BIRC3 (BioGRID) [PMID 30948266]; BIRC6 (BioGRID) [PMID 28515276]; BMI1 (IntAct/BioGRID) [PMID 24457600, 34316702]; BOLA2 (BioGRID) [PMID 28515276]; BOLA2B (BioGRID) [PMID 28515276]; BRCA1 (BioGRID) [PMID 26831064]; BRD4 (BioGRID) [PMID 31239290]; BRD7 (BioGRID) [PMID 30940648]; BRF1 (BioGRID) [PMID 30413534]; BRI3BP (BioGRID) [PMID 28515276]; BRIX1 (BioGRID) [PMID 28515276]; BTF3 (BioGRID) [PMID 28515276]; BTF3L4 (BioGRID) [PMID 28515276]; BUB3 (BioGRID) [PMID 28515276]; BUD13 (IntAct) [PMID 33509932]; BUD31 (IntAct/BioGRID) [PMID 28502770, 28515276]; BYSL (BioGRID) [PMID 28515276]; C1QBP (BioGRID) [PMID 28515276]; C7orf50 (BioGRID) [PMID 28515276]; C8orf82 (BioGRID) [PMID 28515276]; C9orf78 (BioGRID) [PMID 26472760, 35241646, 35271311]; CACYBP (BioGRID) [PMID 28515276]; CAD (BioGRID) [PMID 28515276]; CALM1 (BioGRID) [PMID 28515276]; CALM2 (BioGRID) [PMID 28515276].
EFTUD2 interacts with CALM3 (BioGRID) [PMID 28515276]; CAND1 (BioGRID) [PMID 28515276]; CANX (BioGRID) [PMID 28515276]; CAPN2 (BioGRID) [PMID 28515276]; CAPNS1 (BioGRID) [PMID 28515276]; CAPRIN1 (BioGRID) [PMID 28515276]; CAPZA1 (BioGRID) [PMID 28515276]; CAPZA2 (BioGRID) [PMID 28515276]; CAPZB (BioGRID) [PMID 28515276]; CARM1 (BioGRID) [PMID 28515276]; CARMIL1 (BioGRID) [PMID 28515276]; CARS1 (BioGRID) [PMID 28515276]; CARS2 (BioGRID) [PMID 28515276]; CASC3 (IntAct) [PMID 28502770]; CAST (BioGRID) [PMID 28515276]; CAVIN1 (BioGRID) [PMID 28515276]; CAVIN3 (BioGRID) [PMID 28515276]; CBR1 (BioGRID) [PMID 28515276]; CBS (BioGRID) [PMID 28515276]; CBX3 (BioGRID) [PMID 28515276]; CC2D1A (BioGRID) [PMID 28515276]; CCAR2 (BioGRID) [PMID 28515276]; CCDC12 (BioGRID) [PMID 33961781]; CCDC124 (BioGRID) [PMID 28515276]; CCDC137 (BioGRID) [PMID 28515276].
EFTUD2 interacts with CCDC47 (BioGRID) [PMID 28515276]; CCDC51 (BioGRID) [PMID 28515276]; CCDC8 (BioGRID) [PMID 24711643]; CCDC86 (BioGRID) [PMID 28515276]; CCNF (BioGRID) [PMID 36114006]; CCT2 (BioGRID) [PMID 28515276]; CCT3 (BioGRID) [PMID 28515276]; CCT4 (BioGRID) [PMID 28515276]; CCT5 (BioGRID) [PMID 28515276]; CCT6A (BioGRID) [PMID 28515276]; CCT7 (BioGRID) [PMID 28515276]; CCT8 (BioGRID) [PMID 28515276]; CD2BP2 (IntAct/BioGRID) [PMID 17353931, 26344197, 28514442, 28515276, 28561026, 33961781 and 2 more]; CDC40 (IntAct/BioGRID) [PMID 26344197, 28502770, 33961781]; CDC5L (IntAct/BioGRID) [PMID 20467437, 22939629, 26344197, 28502770, 28515276, 29395067 and 3 more]; CDC73 (BioGRID) [PMID 28515276]; CDK1 (BioGRID) [PMID 28515276]; CDK13 (BioGRID) [PMID 28515276]; CDK2 (BioGRID) [PMID 28515276]; CDK9 (BioGRID) [PMID 28515276]; CDKN1A (BioGRID) [PMID 23443559]; CDV3 (BioGRID) [PMID 28515276]; CEBPZ (BioGRID) [PMID 28515276]; CEP170 (BioGRID) [PMID 28515276]; CEP63 (IntAct) [PMID 35709258].
EFTUD2 interacts with CFL1 (BioGRID) [PMID 28515276]; CFTR (IntAct) [PMID 31324722, 36012204]; CHAMP1 (BioGRID) [PMID 28515276]; CHD1 (BioGRID) [PMID 28515276]; CHD3 (BioGRID) [PMID 28977666, 35831314]; CHD4 (BioGRID) [PMID 28515276, 28977666]; CHEK2 (IntAct/BioGRID) [PMID 23178491]; CHMP1A (BioGRID) [PMID 28515276]; CHMP4B (BioGRID) [PMID 31586073]; CHMP4C (BioGRID) [PMID 31586073]; CHTF18 (BioGRID) [PMID 28515276]; CIC (BioGRID) [PMID 29844126]; CIRBP (BioGRID) [PMID 28515276]; CIT (BioGRID) [PMID 31586073]; CKAP4 (BioGRID) [PMID 28515276]; CKAP5 (BioGRID) [PMID 28515276]; CKMT1A (BioGRID) [PMID 28515276]; CKMT1B (BioGRID) [PMID 28515276]; CLASP1 (BioGRID) [PMID 28515276]; CLASP2 (BioGRID) [PMID 28515276]; CLIC1 (BioGRID) [PMID 28515276]; CLPX (BioGRID) [PMID 28515276]; CLTC (BioGRID) [PMID 28515276]; CLUH (BioGRID) [PMID 28515276]; CMBL (BioGRID) [PMID 28515276].
EFTUD2 interacts with CMSS1 (BioGRID) [PMID 28515276]; CNBP (BioGRID) [PMID 28515276]; CNN2 (BioGRID) [PMID 28515276]; CNOT11 (BioGRID) [PMID 28515276]; CNOT9 (BioGRID) [PMID 28515276]; CNP (BioGRID) [PMID 28515276]; COASY (BioGRID) [PMID 28515276]; COLGALT1 (BioGRID) [PMID 28515276]; COPA (BioGRID) [PMID 28515276]; COPB2 (BioGRID) [PMID 28515276]; COPE (BioGRID) [PMID 28515276]; COPG1 (BioGRID) [PMID 28515276]; COPS3 (BioGRID) [PMID 35831314]; COPS5 (IntAct/BioGRID) [PMID 21145461]; COPS6 (BioGRID) [PMID 35831314]; CPS1 (BioGRID) [PMID 28515276]; CPSF2 (BioGRID) [PMID 35831314]; CPSF6 (BioGRID) [PMID 28515276, 35271311]; CPT1A (BioGRID) [PMID 28515276]; CRIP2 (BioGRID) [PMID 28515276]; CRIPT (IntAct) [PMID 33509932]; CRKL (BioGRID) [PMID 28515276]; CRNKL1 (IntAct/BioGRID) [PMID 26344197, 28502770, 33509932, 33961781]; CRY1 (BioGRID) [PMID 25756610]; CRY2 (BioGRID) [PMID 25756610].
EFTUD2 interacts with CSAG1 (IntAct) [PMID 32761762]; CSAG2 (IntAct) [PMID 32761762]; CSAG3 (IntAct) [PMID 32761762]; CSDE1 (BioGRID) [PMID 28515276]; CSE1L (BioGRID) [PMID 28515276]; CSNK1A1 (BioGRID) [PMID 28515276]; CSNK2A1 (BioGRID) [PMID 28515276]; CSNK2A2 (BioGRID) [PMID 28515276]; CSNK2B (BioGRID) [PMID 28515276]; CSRP2 (BioGRID) [PMID 28515276]; CSTB (BioGRID) [PMID 28515276]; CTH (BioGRID) [PMID 28515276]; CTNNA1 (BioGRID) [PMID 28515276]; CTNNB1 (BioGRID) [PMID 27684187]; CTNNBL1 (BioGRID) [PMID 28515276]; CTNND1 (BioGRID) [PMID 28515276]; CTPS1 (BioGRID) [PMID 28515276]; CTPS2 (BioGRID) [PMID 28515276]; CTR9 (BioGRID) [PMID 28515276]; CTSZ (BioGRID) [PMID 28515276]; CUL3 (IntAct/BioGRID) [PMID 21145461, 35563538]; CUL4A (BioGRID) [PMID 28515276]; CUL5 (IntAct/BioGRID) [PMID 21145461]; CUL7 (BioGRID) [PMID 24711643]; CUL9 (BioGRID) [PMID 33705438].
EFTUD2 interacts with CWC15 (IntAct) [PMID 28502770, 33509932]; CWC22 (IntAct) [PMID 28502770, 33509932]; CWC27 (IntAct) [PMID 33509932]; CWF19L2 (BioGRID) [PMID 33961781]; CXCR6 (BioGRID) [PMID 28515276]; CYC1 (BioGRID) [PMID 28515276]; CYFIP1 (IntAct/BioGRID) [PMID 21988832, 28515276]; CYLD (BioGRID) [PMID 27591049]; DAP3 (BioGRID) [PMID 28515276]; DARS1 (BioGRID) [PMID 28515276]; DARS2 (BioGRID) [PMID 28515276]; DAZAP1 (BioGRID) [PMID 28515276]; DCD (BioGRID) [PMID 28515276]; DCTN1 (BioGRID) [PMID 28515276]; DCTPP1 (BioGRID) [PMID 28515276]; DDA1 (BioGRID) [PMID 37689310]; DDB1 (BioGRID) [PMID 28515276, 35831314]; DDOST (BioGRID) [PMID 28515276]; DDRGK1 (BioGRID) [PMID 28515276, 32807901]; DDX1 (BioGRID) [PMID 28515276]; DDX17 (BioGRID/HPRD) [PMID 15848144, 22939629, 28515276]; DDX18 (BioGRID) [PMID 28515276]; DDX20 (BioGRID) [PMID 28515276]; DDX21 (BioGRID) [PMID 22939629, 28515276, 35271311]; DDX23 (IntAct/BioGRID/HPRD) [PMID 15848144, 26186194, 26344197, 28514442, 28515276, 33961781 and 3 more].
EFTUD2 interacts with DDX24 (BioGRID) [PMID 28515276]; DDX39B (BioGRID) [PMID 28515276]; DDX3X (BioGRID) [PMID 28515276]; DDX41 (IntAct) [PMID 25920683]; DDX47 (BioGRID) [PMID 28515276]; DDX5 (BioGRID/HPRD) [PMID 15848144, 28515276]; DDX54 (BioGRID) [PMID 28515276]; DDX55 (BioGRID) [PMID 28515276]; DDX59 (BioGRID) [PMID 28515276]; DDX6 (BioGRID) [PMID 28515276]; DECR1 (BioGRID) [PMID 28515276]; DEK (BioGRID) [PMID 28515276]; DFFA (IntAct) [PMID 17353931]; DHCR24 (BioGRID) [PMID 28515276]; DHX15 (BioGRID) [PMID 28515276]; DHX16 (IntAct) [PMID 33509932]; DHX30 (BioGRID) [PMID 28515276]; DHX35 (BioGRID) [PMID 33961781]; DHX36 (BioGRID) [PMID 28515276]; DHX38 (BioGRID) [PMID 28515276]; DHX8 (IntAct) [PMID 28502770]; DHX9 (BioGRID/HPRD) [PMID 15848144, 22939629, 28515276]; DIAPH1 (BioGRID) [PMID 28515276]; DIAPH3 (BioGRID) [PMID 28515276]; DIDO1 (BioGRID) [PMID 28515276].
EFTUD2 interacts with DIMT1 (BioGRID) [PMID 28515276]; DIS3 (BioGRID) [PMID 28515276]; DKC1 (BioGRID) [PMID 28515276]; DLAT (BioGRID) [PMID 28515276]; DNAAF10 (BioGRID) [PMID 28561026]; DNAJA1 (BioGRID) [PMID 28515276]; DNAJA2 (BioGRID) [PMID 28515276]; DNAJA3 (BioGRID) [PMID 28515276]; DNAJA4 (BioGRID) [PMID 28515276]; DNAJB1 (BioGRID) [PMID 28515276]; DNAJB12 (BioGRID) [PMID 28515276]; DNAJB4 (BioGRID) [PMID 28515276]; DNAJC10 (BioGRID) [PMID 28515276]; DNAJC15 (BioGRID) [PMID 28515276]; DNAJC17 (BioGRID) [PMID 28515276, 33957083, 35271311]; DNAJC19 (BioGRID) [PMID 28515276]; DNAJC2 (BioGRID) [PMID 28515276]; DNAJC9 (BioGRID) [PMID 28515276]; DNMT1 (BioGRID) [PMID 28515276]; DNPEP (BioGRID) [PMID 28515276]; DNTTIP2 (BioGRID) [PMID 28515276]; DOT1L (BioGRID) [PMID 35850772]; DPM1 (BioGRID) [PMID 28515276]; DPY30 (BioGRID) [PMID 28515276]; DRG1 (BioGRID) [PMID 28515276].
EFTUD2 interacts with DSG1 (BioGRID) [PMID 28515276]; DSP (BioGRID) [PMID 28515276]; DSTN (BioGRID) [PMID 28515276]; DUS3L (BioGRID) [PMID 22863883]; DUSP23 (BioGRID) [PMID 28515276]; DUT (BioGRID) [PMID 28515276]; DUX4 (IntAct/BioGRID) [PMID 26816005]; DYNC1H1 (BioGRID) [PMID 28515276]; DYNC1I2 (BioGRID) [PMID 28515276]; DYNLL1 (BioGRID) [PMID 28515276]; E2F3 (IntAct) [PMID 22157815]; EAPP (IntAct/BioGRID) [PMID 28514442, 28561026, 33961781, 35271311]; EBNA1BP2 (BioGRID) [PMID 28515276]; ECD (BioGRID) [PMID 28515276, 28561026, 33961781, 35271311]; ECH1 (BioGRID) [PMID 28515276]; ECI2 (BioGRID) [PMID 28515276]; ECT2 (BioGRID) [PMID 31586073]; EDF1 (BioGRID) [PMID 28515276]; EED (BioGRID) [PMID 24457600]; EEF1A1 (BioGRID) [PMID 22939629, 26344197, 28515276, 35831314]; EEF1A2 (BioGRID) [PMID 26344197]; EEF1B2 (BioGRID) [PMID 28515276]; EEF1D (BioGRID) [PMID 28515276, 35831314]; EEF1E1 (BioGRID) [PMID 28515276]; EEF1G (BioGRID) [PMID 28515276, 35831314].
EFTUD2 interacts with EEF2 (BioGRID) [PMID 28515276]; EEFSEC (BioGRID) [PMID 26344197]; EFHD2 (BioGRID) [PMID 28515276]; EFL1 (BioGRID) [PMID 33961781]; EIF1AX (BioGRID) [PMID 28515276]; EIF2A (BioGRID) [PMID 28515276]; EIF2AK2 (BioGRID) [PMID 28515276]; EIF2B4 (BioGRID) [PMID 28515276]; EIF2S1 (BioGRID) [PMID 28515276]; EIF2S2 (BioGRID) [PMID 28515276]; EIF2S3 (BioGRID) [PMID 28515276]; EIF3A (BioGRID) [PMID 28515276]; EIF3B (BioGRID) [PMID 28515276]; EIF3C (BioGRID) [PMID 28515276]; EIF3D (BioGRID) [PMID 28515276]; EIF3E (BioGRID) [PMID 28515276]; EIF3F (BioGRID) [PMID 28515276]; EIF3G (BioGRID) [PMID 28515276]; EIF3H (BioGRID) [PMID 28515276]; EIF3I (BioGRID) [PMID 28515276]; EIF3J (BioGRID) [PMID 28515276]; EIF3K (BioGRID) [PMID 28515276]; EIF3L (BioGRID) [PMID 28515276]; EIF3M (BioGRID) [PMID 28515276]; EIF4A1 (BioGRID) [PMID 28515276].
EFTUD2 interacts with EIF4A3 (IntAct/BioGRID) [PMID 23084401, 28502770, 28515276]; EIF4B (BioGRID) [PMID 28515276]; EIF4E (BioGRID) [PMID 28515276]; EIF4E2 (BioGRID) [PMID 28515276]; EIF4G1 (BioGRID) [PMID 28515276]; EIF4G2 (BioGRID) [PMID 28515276]; EIF5A (BioGRID) [PMID 28515276]; EIF5B (BioGRID) [PMID 28515276]; EIF6 (BioGRID) [PMID 28515276]; ELAC2 (BioGRID) [PMID 28515276]; ELAVL1 (HPRD) [PMID 15848144]; ELOB (BioGRID) [PMID 28515276]; ELOC (BioGRID) [PMID 28515276]; ELP1 (BioGRID) [PMID 28515276]; ELP3 (BioGRID) [PMID 28515276]; EMC1 (BioGRID) [PMID 28515276]; EMC2 (BioGRID) [PMID 28515276]; EMC3 (BioGRID) [PMID 28515276]; EMC4 (BioGRID) [PMID 28515276]; EMG1 (BioGRID) [PMID 28515276]; EML4 (BioGRID) [PMID 28515276]; ENO1 (BioGRID) [PMID 28515276]; EPB41L2 (BioGRID) [PMID 28515276]; EPRS1 (BioGRID) [PMID 28515276]; ERC1 (BioGRID) [PMID 28515276].
EFTUD2 interacts with ERCC5 (BioGRID) [PMID 28515276]; ERP44 (BioGRID) [PMID 28515276]; ESR1 (IntAct/BioGRID) [PMID 21182205]; ESR2 (IntAct) [PMID 21182203]; ESS2 (BioGRID) [PMID 33961781]; ETF1 (BioGRID) [PMID 28515276, 35271311]; EWSR1 (BioGRID) [PMID 28515276]; EXOC2 (BioGRID) [PMID 28515276]; EXOSC10 (BioGRID) [PMID 28515276]; EXOSC2 (BioGRID) [PMID 28515276]; EXOSC3 (BioGRID) [PMID 28515276]; EXOSC4 (BioGRID) [PMID 28515276]; EXOSC6 (BioGRID) [PMID 28515276]; EXOSC7 (BioGRID) [PMID 28515276]; EXOSC9 (BioGRID) [PMID 28515276]; EZH2 (BioGRID) [PMID 24457600, 36517590]; EZR (BioGRID) [PMID 28515276]; FAM50A (BioGRID) [PMID 28515276, 35271311]; FAM91A1 (BioGRID) [PMID 28515276]; FAM98A (BioGRID) [PMID 28515276]; FAM98B (BioGRID) [PMID 28515276]; FANCD2 (BioGRID) [PMID 31180492]; FARSA (BioGRID) [PMID 28515276]; FARSB (BioGRID) [PMID 28515276]; FASN (BioGRID) [PMID 28515276].
EFTUD2 interacts with FAU (BioGRID) [PMID 28515276]; FBL (BioGRID/HPRD) [PMID 15848144, 28515276]; FBXO22 (BioGRID) [PMID 28515276]; FBXO3 (BioGRID) [PMID 28515276]; FEN1 (BioGRID) [PMID 28515276]; FGR (IntAct/BioGRID) [PMID 31980649]; FHL2 (BioGRID) [PMID 28515276]; FHOD1 (BioGRID) [PMID 28515276]; FKBP3 (BioGRID) [PMID 28515276]; FKBP5 (BioGRID) [PMID 35271311]; FKBPL (IntAct) [PMID 25036637]; FLG2 (BioGRID) [PMID 28515276]; FLII (BioGRID) [PMID 28515276]; FLNA (BioGRID) [PMID 28515276]; FLNB (BioGRID) [PMID 28515276]; FLOT1 (BioGRID) [PMID 25263594]; FLYWCH2 (BioGRID) [PMID 28515276]; FN1 (IntAct/BioGRID) [PMID 19738201]; FN3KRP (BioGRID) [PMID 28515276]; FNBP1L (BioGRID) [PMID 28515276]; FNBP4 (BioGRID) [PMID 28515276]; FOXK1 (BioGRID) [PMID 28515276]; FRG1 (BioGRID) [PMID 28515276]; FSCN1 (BioGRID) [PMID 28515276]; FTSJ3 (BioGRID) [PMID 28515276].
EFTUD2 interacts with FUS (BioGRID) [PMID 28515276, 29884807, 35271311]; FXR1 (BioGRID) [PMID 28515276]; FXR2 (BioGRID) [PMID 28515276]; FYN (IntAct/BioGRID) [PMID 31980649]; FZR1 (BioGRID) [PMID 33306668]; G3BP1 (IntAct/BioGRID) [PMID 28515276, 34901782]; G3BP2 (BioGRID) [PMID 28515276]; G6PD (BioGRID) [PMID 28515276]; GABARAP (IntAct) [PMID 20562859]; GABARAPL1 (IntAct) [PMID 20562859]; GABARAPL2 (IntAct) [PMID 20562859]; GAPDH (BioGRID) [PMID 28515276]; GAR1 (BioGRID) [PMID 28515276]; GARS1 (BioGRID) [PMID 28515276]; GART (BioGRID) [PMID 28515276]; GATAD2A (BioGRID) [PMID 28515276]; GCLM (BioGRID) [PMID 28515276]; GCN1 (BioGRID) [PMID 28515276]; GDA (BioGRID) [PMID 28515276]; GEMIN5 (BioGRID) [PMID 28515276]; GFPT1 (BioGRID) [PMID 28515276]; GGCT (BioGRID) [PMID 28515276]; GID8 (BioGRID) [PMID 28515276]; GIGYF2 (BioGRID) [PMID 28515276]; GIT1 (BioGRID) [PMID 28515276].
EFTUD2 interacts with GLDC (BioGRID) [PMID 34244482]; GLOD4 (BioGRID) [PMID 28515276]; GLUD1 (BioGRID) [PMID 28515276]; GMDS (BioGRID) [PMID 28515276]; GMPS (BioGRID) [PMID 28515276]; GNB1L (BioGRID) [PMID 28515276]; GNL1 (BioGRID) [PMID 28515276]; GNL2 (BioGRID) [PMID 28515276]; GNL3 (BioGRID) [PMID 28515276]; GOLGA2 (BioGRID) [PMID 28515276]; GOLGA4 (BioGRID) [PMID 28515276]; GOLGB1 (BioGRID) [PMID 28515276]; GOLIM4 (BioGRID) [PMID 28515276]; GOLM1 (HPRD) [PMID 16169070]; GPATCH1 (BioGRID) [PMID 33961781]; GPATCH4 (BioGRID) [PMID 28515276]; GPD2 (BioGRID) [PMID 28515276]; GPI (BioGRID) [PMID 28515276]; GPKOW (IntAct) [PMID 33509932]; GPN1 (BioGRID) [PMID 17643375]; GRB2 (BioGRID) [PMID 28515276]; GRK5 (BioGRID) [PMID 22952844]; GRSF1 (BioGRID) [PMID 28515276]; GRWD1 (BioGRID) [PMID 28515276]; GSK3B (IntAct/BioGRID) [PMID 21900206, 30711629].
EFTUD2 interacts with GSPT1 (BioGRID) [PMID 28515276, 35271311]; GSR (BioGRID) [PMID 28515276]; GSTK1 (IntAct/BioGRID) [PMID 17353931]; GSTM3 (BioGRID) [PMID 28515276]; GTF2B (BioGRID) [PMID 28515276]; GTF2E1 (BioGRID) [PMID 22863883, 28515276]; GTF2E2 (BioGRID) [PMID 28515276]; GTF2F1 (BioGRID) [PMID 28515276, 35831314]; GTF2F2 (BioGRID) [PMID 22863883, 28515276]; GTF2I (BioGRID) [PMID 28515276]; GTPBP10 (BioGRID) [PMID 28515276]; GTPBP4 (BioGRID) [PMID 28515276]; H1-10 (BioGRID/HPRD) [PMID 15848144, 28515276]; H1-2 (BioGRID/HPRD) [PMID 15848144, 28515276]; H1-5 (BioGRID) [PMID 28515276]; H2AC14 (BioGRID) [PMID 28515276]; H2AC20 (BioGRID) [PMID 28515276]; H2AZ2 (BioGRID) [PMID 28515276]; H2BC13 (BioGRID) [PMID 28515276]; H4C1 (BioGRID) [PMID 28515276, 30804502]; H4C11 (BioGRID) [PMID 28515276, 30804502]; H4C12 (BioGRID) [PMID 28515276, 30804502]; H4C13 (BioGRID) [PMID 28515276, 30804502]; H4C14 (BioGRID) [PMID 28515276, 30804502]; H4C15 (BioGRID) [PMID 28515276, 30804502].
EFTUD2 interacts with H4C16 (BioGRID) [PMID 28515276, 30804502]; H4C2 (BioGRID) [PMID 28515276, 30804502]; H4C3 (BioGRID) [PMID 28515276, 30804502]; H4C4 (BioGRID) [PMID 28515276, 30804502]; H4C5 (BioGRID) [PMID 28515276, 30804502]; H4C6 (BioGRID) [PMID 28515276, 30804502]; H4C8 (BioGRID) [PMID 28515276, 30804502]; H4C9 (BioGRID) [PMID 28515276, 30804502]; HACD3 (BioGRID) [PMID 28515276]; HADHA (BioGRID) [PMID 28515276]; HADHB (BioGRID) [PMID 28515276]; HARS1 (BioGRID) [PMID 22863883]; HBS1L (BioGRID) [PMID 28515276]; HCCS (BioGRID) [PMID 28515276]; HCFC1 (HPRD) [PMID 12456665]; HDAC1 (BioGRID) [PMID 35831314]; HDAC10 (BioGRID) [PMID 28515276]; HDAC2 (BioGRID) [PMID 28515276, 35831314]; HDAC5 (BioGRID) [PMID 21081666]; HDAC6 (BioGRID) [PMID 28515276]; HDGF (IntAct/BioGRID) [PMID 21907836, 28515276]; HDGFL2 (BioGRID) [PMID 28515276]; HDHD3 (BioGRID) [PMID 28515276]; HDHD5 (BioGRID) [PMID 28515276]; HDLBP (BioGRID) [PMID 28515276].
EFTUD2 interacts with HECTD1 (BioGRID) [PMID 28515276]; HELLS (BioGRID) [PMID 28515276]; HEXIM1 (BioGRID) [PMID 28515276, 29845934]; HIF1A (BioGRID) [PMID 27320910]; HIGD1A (BioGRID) [PMID 28515276]; HINFP (BioGRID) [PMID 17577209]; HLTF (BioGRID) [PMID 28515276]; HMGA1 (BioGRID) [PMID 28515276]; HMGB1 (IntAct/BioGRID) [PMID 29721183]; HNF4A (BIND) [PMID 14988562]; HNRNPA0 (BioGRID) [PMID 28515276]; HNRNPA1 (BioGRID/HPRD) [PMID 15848144, 28515276]; HNRNPA2B1 (BioGRID/HPRD) [PMID 15848144, 28515276]; HNRNPA3 (BioGRID/HPRD) [PMID 15848144, 28515276]; HNRNPAB (BioGRID) [PMID 28515276]; HNRNPC (BioGRID/HPRD) [PMID 15848144, 22939629]; HNRNPD (BioGRID) [PMID 28515276]; HNRNPDL (BioGRID) [PMID 28515276]; HNRNPF (BioGRID) [PMID 28515276]; HNRNPH1 (BioGRID) [PMID 28515276]; HNRNPH2 (BioGRID) [PMID 28515276]; HNRNPK (BioGRID/HPRD) [PMID 15848144, 22939629, 28515276]; HNRNPL (HPRD) [PMID 15848144]; HNRNPM (BioGRID) [PMID 22939629, 28515276]; HNRNPR (BioGRID/HPRD) [PMID 15848144, 22939629, 28515276].
EFTUD2 interacts with HNRNPU (BioGRID/HPRD) [PMID 15848144, 22939629, 28515276, 35831314]; HNRNPUL1 (BioGRID) [PMID 28515276]; HP1BP3 (BioGRID) [PMID 28515276]; HSD17B10 (BioGRID) [PMID 28515276]; HSD17B4 (BioGRID) [PMID 28515276]; HSDL2 (BioGRID) [PMID 28515276]; HSF1 (IntAct/BioGRID) [PMID 27173435, 36339263]; HSP90AA1 (IntAct/BioGRID) [PMID 19875381, 28515276]; HSP90AB1 (BioGRID) [PMID 28515276]; HSP90AB2P (BioGRID) [PMID 28515276]; HSP90B1 (BioGRID) [PMID 28515276]; HSPA14 (BioGRID) [PMID 28515276]; HSPA1A (BioGRID) [PMID 28515276, 32687490]; HSPA1B (BioGRID) [PMID 28515276, 32687490]; HSPA4 (BioGRID) [PMID 28515276]; HSPA5 (BioGRID) [PMID 28515276, 35831314]; HSPA6 (BioGRID) [PMID 28515276]; HSPA7 (BioGRID) [PMID 28515276, 32687490]; HSPA8 (BioGRID) [PMID 28515276, 32687490]; HSPA9 (BioGRID) [PMID 28515276]; HSPB1 (IntAct/BioGRID) [PMID 22365833, 28515276]; HSPD1 (BioGRID) [PMID 28515276]; HSPH1 (BioGRID) [PMID 28515276]; HTATSF1 (BioGRID) [PMID 28515276]; HUWE1 (BioGRID) [PMID 25147182, 35831314].
EFTUD2 interacts with HYPK (BioGRID) [PMID 28515276]; IAH1 (BioGRID) [PMID 28515276]; IARS1 (BioGRID) [PMID 28515276]; IBA57 (BioGRID) [PMID 28515276]; IFI16 (BioGRID) [PMID 31665637]; IFI44L (HPRD) [PMID 15848144]; IGF2BP1 (BioGRID) [PMID 28515276]; IGF2BP3 (BioGRID) [PMID 28515276]; IK (IntAct/BioGRID) [PMID 22365833]; IKZF1 (BioGRID) [PMID 35583604]; IKZF3 (BioGRID) [PMID 35583604]; ILF2 (BioGRID) [PMID 28515276]; ILF3 (BioGRID) [PMID 28515276]; ILK (BioGRID) [PMID 28515276]; IMMT (BioGRID) [PMID 28515276]; IMPDH2 (BioGRID) [PMID 28515276]; INTS3 (BioGRID) [PMID 28515276]; IPO5 (BioGRID) [PMID 28515276]; IPO7 (BioGRID) [PMID 28515276]; IQGAP1 (BioGRID) [PMID 28515276]; IRF7 (IntAct/BioGRID) [PMID 30833792]; IRS2 (BioGRID) [PMID 28515276]; ISG15 (BioGRID) [PMID 33024031]; ISOC1 (BioGRID) [PMID 28515276]; ISOC2 (BioGRID) [PMID 28515276].
EFTUD2 interacts with ISY1 (BioGRID) [PMID 33961781]; ITFG1 (BioGRID) [PMID 25437307]; ITGA4 (BioGRID) [PMID 22623428]; IWS1 (BioGRID) [PMID 28515276]; JMJD6 (BioGRID) [PMID 28515276]; JUN (IntAct) [PMID 25609649]; KARS1 (BioGRID) [PMID 28515276]; KAT6A (BioGRID) [PMID 36180891]; KCTD6 (BioGRID) [PMID 28515276]; KDF1 (BioGRID) [PMID 32239614]; KDM1A (BioGRID) [PMID 35831314]; KHSRP (BioGRID) [PMID 28515276]; KIF11 (BioGRID) [PMID 28515276]; KIF14 (BioGRID) [PMID 31586073]; KIF1C (BioGRID) [PMID 28515276]; KIF20A (BioGRID) [PMID 31586073]; KIF21A (BioGRID) [PMID 28515276, 35831314]; KIF23 (BioGRID) [PMID 31586073]; KIF2A (BioGRID) [PMID 28515276]; KIF4A (BioGRID) [PMID 28515276]; KIF5B (BioGRID) [PMID 28515276]; KIFBP (BioGRID) [PMID 35831314]; KIN (BioGRID) [PMID 24140279]; KPNA1 (BioGRID) [PMID 28515276]; KPNA2 (BioGRID) [PMID 28515276].
EFTUD2 interacts with KPNA4 (BioGRID) [PMID 28515276]; KPNA6 (BioGRID) [PMID 28515276]; KPNB1 (BioGRID) [PMID 28515276, 35831314]; KRI1 (BioGRID) [PMID 28515276]; KRR1 (BioGRID) [PMID 28515276]; KRT1 (BioGRID) [PMID 28515276]; KRT10 (BioGRID) [PMID 28515276]; KRT13 (BioGRID) [PMID 28515276]; KRT14 (BioGRID) [PMID 28515276]; KRT16 (BioGRID) [PMID 28515276]; KRT17 (BioGRID) [PMID 28515276]; KRT18 (BioGRID) [PMID 28515276]; KRT2 (BioGRID) [PMID 28515276]; KRT5 (BioGRID) [PMID 28515276]; KRT6A (BioGRID) [PMID 28515276]; KRT6B (BioGRID) [PMID 28515276]; KRT6C (BioGRID) [PMID 28515276]; KRT8 (BioGRID) [PMID 28515276]; KRT9 (BioGRID) [PMID 28515276]; KTN1 (BioGRID) [PMID 28515276]; L1TD1 (IntAct) [PMID 25702638]; LANCL1 (BioGRID) [PMID 28515276]; LANCL2 (BioGRID) [PMID 28515276]; LARP1 (BioGRID) [PMID 28515276]; LARP4 (BioGRID) [PMID 28515276].
EFTUD2 interacts with LARP7 (BioGRID) [PMID 26725010, 29845934]; LARS1 (BioGRID) [PMID 28515276]; LASP1 (BioGRID) [PMID 28515276]; LDHA (BioGRID) [PMID 28515276]; LDHB (BioGRID) [PMID 28515276]; LEO1 (BioGRID) [PMID 28515276]; LETM1 (BioGRID) [PMID 28515276]; LGALS1 (BioGRID) [PMID 28515276]; LGALS9 (BioGRID) [PMID 31995728]; LIN28A (IntAct) [PMID 34816099]; LMNA (BioGRID) [PMID 25948554]; LONP1 (BioGRID) [PMID 28515276]; LONP2 (BioGRID) [PMID 28515276]; LOXL2 (BioGRID) [PMID 31409639]; LPP (BioGRID) [PMID 28515276]; LRPPRC (BioGRID) [PMID 28515276]; LRRC40 (BioGRID) [PMID 28515276]; LRRC47 (BioGRID) [PMID 28515276]; LRRC59 (BioGRID) [PMID 28515276]; LRRC8D (BioGRID) [PMID 28515276]; LRRFIP1 (BioGRID) [PMID 28515276]; LRRK2 (IntAct) [PMID 24725412]; LSG1 (BioGRID) [PMID 28515276]; LSM1 (BioGRID) [PMID 28515276, 29395067]; LSM2 (BioGRID) [PMID 28515276, 29395067].
EFTUD2 interacts with LSM4 (BioGRID) [PMID 28515276, 29395067]; LSM7 (BioGRID) [PMID 33961781]; LSM8 (IntAct/BioGRID) [PMID 22365833, 28515276]; LTV1 (BioGRID) [PMID 28515276]; LUC7L (BioGRID) [PMID 28515276]; LUC7L2 (BioGRID) [PMID 28515276]; LUC7L3 (BioGRID) [PMID 28515276]; LYAR (BioGRID) [PMID 28515276]; LYN (IntAct/BioGRID) [PMID 31980649]; LYSMD2 (BioGRID) [PMID 28515276]; MACF1 (BioGRID) [PMID 28515276]; MAGOH (IntAct/BioGRID) [PMID 23084401]; MAGOHB (IntAct/BioGRID) [PMID 28502770, 28515276]; MAN1B1 (BioGRID) [PMID 28515276]; MAP1LC3A (IntAct) [PMID 20562859]; MAP1S (BioGRID) [PMID 28515276]; MAP4 (BioGRID) [PMID 28515276]; MAP7 (BioGRID) [PMID 28515276]; MAP7D1 (BioGRID) [PMID 28515276]; MAPK1 (BioGRID) [PMID 28515276]; MAPT (IntAct) [PMID 26269332]; MARCKS (BioGRID) [PMID 28515276]; MARS1 (BioGRID) [PMID 28515276]; MAT2A (BioGRID) [PMID 28515276]; MAT2B (BioGRID) [PMID 28515276].
EFTUD2 interacts with MATR3 (BioGRID) [PMID 28515276, 29884807, 35831314]; MAX (BIND) [PMID 12808131]; MBD3 (BioGRID) [PMID 28515276, 35831314]; MCM2 (BioGRID) [PMID 28515276]; MCM3 (BioGRID) [PMID 28515276]; MCM4 (BioGRID) [PMID 28515276]; MCM5 (BioGRID) [PMID 28515276]; MCM6 (BioGRID) [PMID 28515276]; MCM7 (BioGRID) [PMID 28515276]; MCMBP (BioGRID) [PMID 28515276]; MDC1 (BioGRID) [PMID 28515276]; MDH1 (BioGRID) [PMID 28515276]; MDM2 (BioGRID) [PMID 24798327]; MED12 (BioGRID) [PMID 26344197]; MED13 (BioGRID) [PMID 26344197]; MEN1 (BioGRID) [PMID 35850772]; MEPCE (BioGRID) [PMID 17643375, 29845934]; METAP2 (BioGRID) [PMID 28515276]; MIF (BioGRID) [PMID 28515276]; MKI67 (HPRD) [PMID 15848144]; MLKL (BioGRID) [PMID 28515276]; MMGT1 (BioGRID) [PMID 28515276]; MOCS2 (BioGRID) [PMID 28515276]; MOGS (BioGRID) [PMID 28515276]; MORF4L1 (BioGRID) [PMID 28515276].
EFTUD2 interacts with MORF4L2 (BioGRID) [PMID 28515276]; MPLKIP (BioGRID) [PMID 28515276]; MRE11 (BioGRID) [PMID 28515276]; MRM3 (BioGRID) [PMID 28515276]; MRPL11 (BioGRID) [PMID 28515276]; MRPL12 (BioGRID) [PMID 28515276]; MRPL14 (BioGRID) [PMID 28515276]; MRPL22 (BioGRID) [PMID 28515276]; MRPL23 (BioGRID) [PMID 28515276]; MRPL28 (BioGRID) [PMID 28515276]; MRPL39 (BioGRID) [PMID 28515276]; MRPL41 (BioGRID) [PMID 28515276]; MRPL46 (BioGRID) [PMID 28515276]; MRPL47 (BioGRID) [PMID 28515276]; MRPL49 (BioGRID) [PMID 28515276]; MRPL54 (BioGRID) [PMID 28515276]; MRPS10 (BioGRID) [PMID 28515276]; MRPS14 (BioGRID) [PMID 28515276]; MRPS16 (BioGRID) [PMID 28515276]; MRPS17 (BioGRID) [PMID 28515276]; MRPS18B (BioGRID) [PMID 28515276]; MRPS2 (BioGRID) [PMID 28515276]; MRPS21 (BioGRID) [PMID 28515276]; MRPS22 (BioGRID) [PMID 28515276]; MRPS23 (BioGRID) [PMID 28515276].
EFTUD2 interacts with MRPS25 (BioGRID) [PMID 28515276]; MRPS26 (BioGRID) [PMID 28515276]; MRPS27 (BioGRID) [PMID 28515276]; MRPS28 (BioGRID) [PMID 28515276]; MRPS31 (BioGRID) [PMID 28515276]; MRPS33 (BioGRID) [PMID 28515276]; MRPS34 (BioGRID) [PMID 28515276]; MRPS35 (BioGRID) [PMID 28515276]; MRPS5 (BioGRID) [PMID 28515276]; MRPS7 (BioGRID) [PMID 28515276]; MRPS9 (BioGRID) [PMID 28515276]; MRRF (BioGRID) [PMID 28515276]; MRTO4 (BioGRID) [PMID 26344197, 28515276]; MSH2 (BioGRID) [PMID 28515276, 35831314]; MSH6 (BioGRID) [PMID 28515276]; MSI2 (BioGRID) [PMID 28515276]; MSN (BioGRID) [PMID 28515276]; MT-CO2 (BioGRID) [PMID 28515276]; MTA2 (BioGRID) [PMID 35831314]; MTCL1 (BioGRID) [PMID 28515276]; MTDH (BioGRID) [PMID 28515276]; MTF1 (BioGRID) [PMID 28416769]; MTHFD1 (BioGRID) [PMID 28515276]; MTHFD1L (BioGRID) [PMID 28515276]; MTREX (BioGRID) [PMID 28515276].
EFTUD2 interacts with MYBBP1A (BioGRID) [PMID 28515276]; MYC (BIND/IntAct/BioGRID) [PMID 12808131, 17314511, 17353931, 29467282, 30415952, 35013218 and 1 more]; MYCN (BioGRID) [PMID 35013218]; MYH10 (BioGRID) [PMID 28515276]; MYH9 (BioGRID) [PMID 28515276]; MYL12A (BioGRID) [PMID 28515276]; MYL6 (BioGRID) [PMID 28515276]; MYO1E (BioGRID) [PMID 28515276]; NAA15 (BioGRID) [PMID 28515276]; NAA40 (BioGRID) [PMID 33916271]; NACA (BioGRID) [PMID 28515276]; NADK2 (BioGRID) [PMID 28515276]; NAF1 (BioGRID) [PMID 28515276]; NAMPT (BioGRID) [PMID 28515276]; NAP1L1 (BioGRID) [PMID 28515276]; NAP1L4 (BioGRID) [PMID 28515276]; NARS1 (BioGRID) [PMID 28515276]; NAV1 (BioGRID) [PMID 28515276]; NAXE (BioGRID) [PMID 28515276]; NBR1 (BioGRID) [PMID 28515276]; NCAPD2 (BioGRID) [PMID 28515276]; NCAPG (BioGRID) [PMID 28515276]; NCAPH (BioGRID) [PMID 28515276]; NCBP1 (IntAct/BioGRID) [PMID 28515276, 32960270]; NCBP2 (IntAct) [PMID 32960270].
EFTUD2 interacts with NCBP3 (IntAct) [PMID 32960270]; NCDN (BioGRID) [PMID 28515276, 33961781, 35271311]; NCKAP1 (BioGRID) [PMID 28515276]; NCL (BioGRID/HPRD) [PMID 15848144, 28515276]; NDUFA13 (BioGRID) [PMID 28515276]; NDUFA4 (BioGRID) [PMID 28515276]; NDUFA5 (BioGRID) [PMID 28515276]; NDUFA8 (BioGRID) [PMID 28515276]; NDUFA9 (BioGRID) [PMID 28515276]; NDUFS2 (BioGRID) [PMID 28515276]; NDUFS3 (BioGRID) [PMID 28515276]; NDUFS8 (BioGRID) [PMID 28515276]; NEDD4L (BioGRID) [PMID 28515276]; NEK4 (IntAct/BioGRID) [PMID 25798074]; NEK9 (BioGRID) [PMID 28515276]; NELFB (BioGRID) [PMID 28515276]; NELFE (BioGRID) [PMID 28515276]; NEMF (BioGRID) [PMID 28515276]; NFIC (BioGRID) [PMID 28515276]; NFKB2 (IntAct) [PMID 14743216]; NHP2 (BioGRID) [PMID 28515276]; NIFK (BioGRID) [PMID 28515276]; NIP7 (BioGRID) [PMID 28515276]; NIPBL (BioGRID) [PMID 28515276]; NIPSNAP1 (BioGRID) [PMID 28515276].
EFTUD2 interacts with NIPSNAP2 (BioGRID) [PMID 28515276]; NME1 (BioGRID) [PMID 28515276]; NME2 (BioGRID) [PMID 28515276]; NMT1 (BioGRID) [PMID 28515276]; NOB1 (BioGRID) [PMID 28515276]; NOLC1 (BioGRID/HPRD) [PMID 15848144, 28515276]; NONO (BioGRID/HPRD) [PMID 12403470, 15848144, 28515276]; NOP10 (BioGRID) [PMID 28515276]; NOP16 (BioGRID) [PMID 28515276]; NOP2 (BioGRID/HPRD) [PMID 15848144, 28515276]; NOP56 (BioGRID) [PMID 28515276]; NOP58 (BioGRID) [PMID 28515276]; NOSIP (BioGRID) [PMID 28515276]; NPLOC4 (BioGRID) [PMID 28515276]; NPM1 (BioGRID/HPRD) [PMID 15848144, 28515276]; NR2C2 (BioGRID) [PMID 30463901]; NSUN2 (BioGRID) [PMID 28515276]; NT5C2 (BioGRID) [PMID 35831314]; NTPCR (BioGRID) [PMID 28515276]; NTRK1 (BioGRID) [PMID 25921289]; NUDC (BioGRID) [PMID 28515276]; NUDT21 (BioGRID) [PMID 28515276]; NUMA1 (BioGRID) [PMID 28515276]; NUP155 (BioGRID) [PMID 28515276]; NUPR1 (BioGRID) [PMID 32780723].
EFTUD2 interacts with OBSL1 (BioGRID) [PMID 24711643]; OGT (BioGRID) [PMID 28515276]; OLA1 (BioGRID) [PMID 28515276]; OPA1 (BioGRID) [PMID 28515276]; ORC4 (BioGRID) [PMID 28515276]; OTUD6B (BioGRID) [PMID 28515276]; P4HB (BioGRID) [PMID 28515276]; PA2G4 (BioGRID) [PMID 28515276]; PABPC1 (BioGRID) [PMID 28515276]; PABPC4 (BioGRID) [PMID 28515276]; PACSIN3 (BioGRID) [PMID 28515276]; PAF1 (BioGRID) [PMID 28515276]; PAICS (BioGRID) [PMID 28515276]; PALLD (BioGRID) [PMID 28515276]; PAM16 (BioGRID) [PMID 28515276]; PAN2 (BioGRID) [PMID 23398456]; PAPSS2 (BioGRID) [PMID 28515276]; PARK7 (BioGRID) [PMID 28515276]; PARP1 (BioGRID/HPRD) [PMID 15848144, 28515276, 35013556]; PARVA (BioGRID) [PMID 28515276]; PATL1 (BioGRID) [PMID 28515276]; PAXBP1 (BioGRID) [PMID 28515276, 33961781]; PBK (BioGRID) [PMID 28515276]; PC (BioGRID) [PMID 28515276]; PCBP1 (BioGRID) [PMID 28515276].